P3HR1
Homo sapiens, Harmonizome dataset CCLE Cell Line Gene CNV Profiles

Set type: cell line
Association: gene-cell line associations by copy number variation of gene across cell lines
Measurement: copy number variation by microarray

High copy number (127):
CDHR1 HTR1E CGA ZNF292 GJB7 SLC44A1 SYCE1 SPRNP1 PPIP5K1 SCART1 CYP2E1 ATG7 APOL2 GBA1 WASHC2A APOL1 GBA1LP VAPB MYH9 CKMT1B STRC NOMO3 CLLU1-AS1 CLLU1 BTG1
NDUFA12 PLEKHG7 MIR492 KRT19P2 LINC01619 NEDD1 NR2C1 FGD6 DCN MRPL42 UBE2N MECOM VEZT MIR331 MIR3685 SNRPF MIR5700 CEP83-DT LUM KERA EEA1 SOCS2 SOCS2-AS1 ELK3 CDK17
TMCC3 CCER1 LINC00615 USP44 PRPF40B MCRS1 FAM186B KCNH3 AMDHD1 CRADD LOC100335030 PLXNC1 TUBA1C CEP83 TUBA1A DHH TUBA1B LMBR1L EPYC NTN4 HAL LTA4H DNAJC22 C1QL4 TROAP
CACNB3 METAP2 BCDIN3D BCDIN3D-AS1 NCKAP5L TMBIM6 RHEBL1 PRPH KMT2D SPATS2 WNT1 WNT10B DDN LOC283332 FAIM2 PRKAG1 SCN8A FIGNL2 ACVRL1 NTS ATP2B1-AS1 LARP4 RND1 DRC2 FKBP11
ARF3 DDX23 COX14 CERS5 GPD1 E2F7 ADCY6 MIR4701 ANKRD33 FAM186A RLIG1 AQP2 AQP5 AQP6 MIR1293 LIMA1 FMNL3 TAMALIN ACVR1B ATG101 NR4A1 MUCL1 GALNT4 POC1B-GALNT4 ATP2B1
ZC3H11D LARGE1

Low copy number (123):
- LINC01094 (long independently transcribed non-coding RNA 1094)
- TMEM217 (transmembrane protein 217)
- MGAT4C (MGAT4 family member C)
- COQ5 (coenzyme Q5, methyltransferase)
- PCDH11Y (protocadherin 11 Y-linked)
- BEND3P3 (BEN domain containing 3 pseudogene 3)
- SCARNA4 (small Cajal body-specific RNA 4)
- RXFP4 (relaxin family peptide/INSL5 receptor 4)
- RIT1 (Ras like without CAAX 1)
- SYT11 (synaptotagmin 11)
- SNORA80E (small nucleolar RNA, H/ACA box 80E)
- KHDC4 (KH domain containing 4, pre-mRNA splicing factor)
- ARHGEF2 (Rho/Rac guanine nucleotide exchange factor 2)
- SSR2 (signal sequence receptor subunit 2)
- GON4L (gon-4 like)
- RAB25 (RAB25, member RAS oncogene family)
- LAMTOR2 (late endosomal/lysosomal adaptor, MAPK and MTOR activator 2)
- MEX3A (mex-3 RNA binding family member A)
- UBQLN4 (ubiquilin 4)
- PALM2AKAP2 (PALM2 and AKAP2 fusion)
- ANKRD42 (ankyrin repeat domain 42)
- KRTCAP2 (keratinocyte associated protein 2)
- MIR92B (microRNA 92b)
- TRIM46 (tripartite motif containing 46)
- MUC1 (mucin 1, cell surface associated)
- MTX1 (metaxin 1)
- THBS3 (thrombospondin 3)
- MIR4258 (microRNA 4258)
- CKS1B (CDC28 protein kinase regulatory subunit 1B)
- PYGO2 (pygopus family PHD finger 2)
- SHC1 (SHC adaptor protein 1)
- EFNA3 (ephrin A3)
- LOC100505666
- EFNA4 (ephrin A4)
- DCST1 (DC-STAMP domain containing 1)
- ZBTB7B (zinc finger and BTB domain containing 7B)
- ADAM15 (ADAM metallopeptidase domain 15)
- DCST2 (DC-STAMP domain containing 2)
- PMVK (phosphomevalonate kinase)
- PBXIP1 (PBX homeobox interacting protein 1)
- EFNA1 (ephrin A1)
- SMAD3 (SMAD family member 3)
- ZNF250 (zinc finger protein 250)
- POU5F1P4 (POU class 5 homeobox 1 pseudogene 4)
- MIR555 (microRNA 555)
- RUSC1-AS1 (RUSC1 antisense RNA 1)
- RUSC1 (RUN and SH3 domain containing 1)
- ENTREP3 (endosomal transmembrane epsin interactor 3)
- SCAMP3 (secretory carrier membrane protein 3)
- CLK2 (CDC like kinase 2)
- FDPS (farnesyl diphosphate synthase)
- PKLR (pyruvate kinase L/R)
- HCN3 (hyperpolarization activated cyclic nucleotide gated potassium channel 3)
- TAB2 (TGF-beta activated kinase 1 (MAP3K7) binding protein 2)
- HAPLN3 (hyaluronan and proteoglycan link protein 3)
- LENEP (lens epithelial protein)
- FLAD1 (flavin adenine dinucleotide synthetase 1)
- SLC50A1 (solute carrier family 50 member 1)
- DPM3 (dolichyl-phosphate mannosyltransferase subunit 3, regulatory)
- ADAR (adenosine deaminase RNA specific)
- MSTO1 (misato mitochondrial distribution and morphology regulator 1)
- DGKB (diacylglycerol kinase beta)
- YY1AP1 (YY1 associated protein 1)
- ASH1L-AS1 (ASH1L antisense RNA 1)
- ZBTB38 (zinc finger and BTB domain containing 38)
- CELP (carboxyl ester lipase pseudogene)
- ASH1L (ASH1 like histone lysine methyltransferase)
- NCOA1 (nuclear receptor coactivator 1)
- HAT1 (histone acetyltransferase 1)
- PTPRK (protein tyrosine phosphatase receptor type K)
- SDK2 (sidekick cell adhesion molecule 2)
- BTBD9 (BTB domain containing 9)
- ARRDC4 (arrestin domain containing 4)
- PTPRJ (protein tyrosine phosphatase receptor type J)
- KCNN3 (potassium calcium-activated channel subfamily N member 3)
- ZNF490 (zinc finger protein 490)
- SPATA8 (spermatogenesis associated 8)
- KLB (klotho beta)
- CEL (carboxyl ester lipase)
- WASF1 (WASP family member 1)
- MB21D2 (Mab-21 domain containing 2)
- LIMCH1 (LIM and calponin homology domains 1)
- KCNK10 (potassium two pore domain channel subfamily K member 10)
- CDYL2 (chromodomain Y like 2)
- ROS1 (ROS proto-oncogene 1, receptor tyrosine kinase)
- MXI1 (MAX interactor 1, dimerization protein)
- FGF1 (fibroblast growth factor 1)
- NOTCH1 (notch receptor 1)
- DNAJB3P (DnaJ heat shock protein family (Hsp40) member B3, pseudogene)
- JMJD1C (jumonji domain containing 1C)
- GRIK2 (glutamate ionotropic receptor kainate type subunit 2)
- OR5P2 (olfactory receptor family 5 subfamily P member 2)
- ODF4 (outer dense fiber of sperm tails 4)
- GUCY1A1 (guanylate cyclase 1 soluble subunit alpha 1)
- LINC00923 (long independently transcribed non-coding RNA 923)
- UGT1A3 (UDP glucuronosyltransferase family 1 member A3)
- UGT1A4 (UDP glucuronosyltransferase family 1 member A4)
- UGT1A7 (UDP glucuronosyltransferase family 1 member A7)
- UGT1A6 (UDP glucuronosyltransferase family 1 member A6)
- UGT1A5 (UDP glucuronosyltransferase family 1 member A5)
- UGT1A9 (UDP glucuronosyltransferase family 1 member A9)
- UGT1A8 (UDP glucuronosyltransferase family 1 member A8)
- UGT1A10 (UDP glucuronosyltransferase family 1 member A10)
- BAZ1A (bromodomain adjacent to zinc finger domain 1A)
- LINC00226 (long independently transcribed non-coding RNA 226)
- CFHR1 (complement factor H related 1)
- GRIA3 (glutamate ionotropic receptor AMPA type subunit 3)
- RNU6-33P (RNA, U6 small nuclear 33, pseudogene)
- RNU6-34P (RNA, U6 small nuclear 34, pseudogene)
- PGM1 (phosphoglucomutase 1)
- DAP3 (death associated protein 3)
- MSTO2P (misato family member 2, pseudogene)
- MIR99AHG (mir-99a-let-7c cluster host gene)
- TGIF2LY (TGFB induced factor homeobox 2 like Y-linked)
- ERG (ETS transcription factor ERG)
- KALRN (kalirin RhoGEF kinase)
- LRRC4C (leucine rich repeat containing 4C)
- GRM5 (glutamate metabotropic receptor 5)
- CTNND2 (catenin delta 2)
- TRIO (trio Rho guanine nucleotide exchange factor)
- NRG3 (neuregulin 3)
- CFHR3 (complement factor H related 3)
- OLR1 (oxidized low density lipoprotein receptor 1)
